Procr+ basal cell, Mammary gland
Mus musculus, CellMarker 2.0

Cell Ontology: CL:0000646
Papers: Differentiation dynamics of mammary epithelial cells revealed by single-cell RNA sequencing. Nature communications 2017 (PMID 29225342)
Tissue: Mammary gland
Condition: normal

Marker genes (4):
- Gng11 (guanine nucleotide binding protein (G protein), gamma 11): single-cell sequencing (PMID 29225342)
- Igfbp4 (insulin-like growth factor binding protein 4): single-cell sequencing (PMID 29225342)
- Procr (protein C receptor, endothelial): single-cell sequencing (PMID 29225342)
- Zeb2 (zinc finger E-box binding homeobox 2): single-cell sequencing (PMID 29225342)
